chrX 52741693 52742567
Mus musculus, miEAA, miRBase Cluster precursor

microRNAs (6):
- mmu-mir-106a
- mmu-mir-18b
- mmu-mir-19b-2
- mmu-mir-20b
- mmu-mir-363
- mmu-mir-92a-2
